SNU1327
Homo sapiens, Harmonizome dataset DepMap CRISPR Gene Dependency

Lung Adenocarcinoma cell line (Cancer Dependency Map)

Link: https://depmap.org/portal/cell_line/ACH-002526
Set type: cell line
Association: gene-cell line associations by sensitivity of cell line to gene knockdown
Measurement: relative cell proliferation

Genes (859):
ERP27, SEC61A2, CNMD, HOXA7, PWWP2B, SP100, SPRR3, NOVA2, UTS2, EVPLL, IL21R, KHDRBS3, CDKN1B, C12orf43, OR52E8, OR8J1, LINGO2, CRYBB1, KIR2DL4, ALDH2, TOB1, C6orf118, IRGQ, LYLDT1, ADGRG7,
HRNR, HR, LAPTM4B, PCOLCE, GYS1, NTAQ1, OAZ3, ZNF22, TTC28, CEP112, ART1, ACP6, NODAL, ALDH3A1, FEZF1, ADAM22, SLC17A6, LRRTM2, HDLBP, HMGN3, CMKLR2, TIMM21, OVOL2, SSUH2, ERMN,
MTSS1, CD5, TRAP1, SFTPD, TRPC4, NPR3, SLC9A3, SECISBP2, TMEM268, CR2, MDP1, BPIFB6, OAS2, SLC4A11, ACSBG2, KCNK15, FRZB, SCN3B, TAFA4, TRAK2, HMGCS2, SLC6A7, MEP1B, BNIPL, PAPLN,
MS4A8, DGKD, PIP4P2, NOX1, TNIP1, TNFSF9, SH3GL2, HLA-B, KRT77, INA, CNTF, CPNE4, SIRT3, TMEM233, SYT4, SLC38A6, S100Z, CAT, THEM5, CBX2, ACSM2B, PM20D2, GTF2IRD1, CCDC85B, CYSTM1,
TDRD9, SMARCA2, LEFTY1, DRC3, LRIT2, NHEJ1, ADSS1, P2RY1, LMOD3, SV2C, ZNF865, RNASE1, AMPD1, NNAT, TMEM179B, TCP10L, OR10K2, DPY19L1, PCDH9, CDKN2D, MPZ, IVD, RITA1, ZNF501, NBPF3,
MYPOP, TGM7, S100A6, PCCB, ITM2C, DMTF1, ZNF550, CNOT8, IL25, MAPK13, SORCS1, ACVR1C, FXR2, MEOX1, ARGFX, SLC25A34, COPS7A, FBXL5, NPRL2, OSBPL6, ADRA2A, ZNF229, GNG8, SH3RF2, KCNN2,
NCK2, OASL, DEPDC5, TSPAN19, TLE3, CCL7, CST9, TACO1, HINT3, UNC119B, RHBDD2, BCL2L10, SLC30A10, NPY, NELL1, FBXO6, CHRNB4, MACROH2A2, TMEM256, MARCHF3, DRGX, HECTD2, HGD, PEX5L, TKTL1,
MAP7D2, PRRG3, TTLL11, PDE6C, VSTM2L, HOXD9, SLC26A6, PLA2G2D, CLEC14A, AMBN, LRP12, AKAP11, COBLL1, CD163, MCEMP1, PSME2, PLEKHG3, GZMB, MAL, TANC2, CLEC2D, PADI1, NPTX2, CAMK4, CD58,
TMEM200C, USP30, ARMC12, AP4M1, PMP2, AXDND1, USP20, XPA, TYSND1, LRRC3, TBC1D2B, ZP1, SLC35D1, CBLN3, CFAP100, C3orf62, APRT, PRDX1, LRRC57, HDAC4, CSRNP2, EVX2, ZDHHC24, COL15A1, ABCB5,
HSPB7, RALGDS, SPZ1, BECN1, SLC27A4, KCTD5, NSD2, ABCB6, OR5M8, ODAD2, IL36A, PLSCR3, MYADM, NTRK3, OTULIN, FCAMR, VEGFD, MTUS2, NTHL1, CD300C, COLGALT2, RNF152, UIMC1, ZNF324B, ODF1,
DMRTA1, GIMAP2, DEFB114, SNX11, CLSTN1, CACNA1S, PLAAT4, SLC1A7, OR7G3, MN1, MCTP2, OR4S1, NTNG2, HAVCR2, ACTRT2, KRTAP3-1, IKBIP, INKA2, CACNA2D2, CETN1, MMP11, ZNF787, GSTZ1, OR51A2, SHOX2,
VWA3B, ZNF683, ELOVL2, SPATS2, RSAD2, TAOK1, KRT6A, DCSTAMP, KRT18, OSM, LYPD3, C1GALT1, RHNO1, SMIM18, OR10A2, OR4K15, TRIP6, USP6, DEFB115, AARD, TSC1, CTSL, SPRY4, GXYLT1, GPAT3,
STK39, STON1, GCLC, AGER, NR0B1, OR13A1, CLIC6, RGS11, CD33, ARHGEF10L, TRIM11, N4BP2L1, OR52I1, TFE3, ZNF843, TMEM145, TENT2, ABCA8, STATH, CDC42EP4, CLDN7, CSNK2A2, UGT3A2, CFAP221, INTU,
ARL8A, GATA3, FAM89B, KRT32, MARCHF10, TRIM7, SPMIP6, ANKRD39, CNBD1, PTGR1, CCS, OR12D3, PGLYRP3, HELLS, AKT1S1, DSG3, SFI1, TAGLN2, TSPOAP1, CD300LF, CYP2C9, RBPMS, TUBB6, VSIG10, DLK1,
UNC13D, PRDX6, ANK2, CDK2AP2, PUS10, ZNF692, CLCN6, ZNF157, GLS, PHF2, FOXJ1, UVSSA, IFIT1, MCTP1, C1QTNF6, SLC7A11, PNOC, C2orf80, FAM114A2, CSMD3, RASGRF2, RIPK2, OR2Z1, CPED1, OR6Q1,
VKORC1L1, FXYD1, HOXA3, SZT2, CHPF, PPP6R2, THAP12, ASB6, PEX11B, GP2, FAM91A1, SERTM1, CBY2, ABCC11, S100PBP, C1QL4, TM2D1, CLDN16, CTXN3, NUPR1, NOS2, CYP4F3, NPL, CHD1L, KRTAP12-1,
MFSD6L, ANKMY2, TATDN2, ECHDC2, HAPLN1, SLCO3A1, LRIG1, LTBP3, RXFP4, ZNF460, G6PD, SPINT2, PKIG, TRAPPC6A, PGLS, S100A2, PWWP2A, TMEM215, CLDN3, ZBTB48, SEPTIN11, KLK5, ASB18, RGMA, SMOC1,
KLHL4, BMX, HOXA1, AXIN2, TRIP12, CD1E, RGS16, ZNF343, CXCR5, GAL3ST1, SIX6, TRIM2, YPEL4, EPX, NTN4, VPS13B, STAC, UNC79, THBS3, SNURF, EPYC, COL19A1, ISOC1, IGLON5, UBTD1,
TPK1, TLDC2, C6orf52, AKAP10, ADAMTSL4, SFR1, ZNF205, COBL, NTMT1, AMER3, ST8SIA2, SACK1B, TASOR, STEEP1, SYT3, HPS6, ITPRID2, RBM45, CCL20, CCNDBP1, MAP3K19, CPEB2, MFRP, FBXO33, VENTX,
CNR1, UGT2B28, USP15, ACCS, ANGPTL7, SERAC1, CREB1, HDDC3, PCGF6, DNASE1L1, MAN1C1, OSR2, ARL2BP, OR5J2, SSH2, LATS2, NAT16, FSTL4, TIPE1, DLL1, JUND, CACNG4, KMO, TMEM132E, SH3BGRL2,
PSMB11, KRT13, CYP3A43, HMMR, TCTN3, SYP, NUP62CL, KRT12, CDK5, SAMD13, BCL2L2, HPS4, GPR157, PARP1, CAMKK2, GATA2, TSPAN11, CUL4A, PDIA2, ABHD4, MB21D2, ASAP2, SLC15A3, SPHK1, CLDN23,
DES, TBC1D25, LRRC61, IL4I1, DEPDC1, TESMIN, FANCD2, GREM1, ASS1, PEPD, ABCG2, GAL, INMT, CSF3R, KHDC4, CFAP141, YIF1A, ZNF428, APEX2, MAK, MCEE, PITPNM3, TRIM28, ARMC6, PLIN4,
TSC2, ANKRD6, PCSK2, SCN2A, SYNPO2, RTL8B, ARSI, SPIC, CCN6, IDH1, CLDN4, SYT13, AKR1B1, ATG16L2, RALGAPA1, ARF6, APOO, BCL6B, TMED8, NAT14, CCDC182, CADM4, NFKBIA, ATP6V0E2, ALX4,
LRRC37B, SLC22A3, CFAP299, SCUBE1, HSPB9, RFTN2, KLRF1, GPR6, CBLL1, EYA4, GDF9, SNX17, SLC16A5, GPD1L, TMEM270, UAP1, IL18RAP, HNRNPR, RPS6KB2, PICK1, ZDHHC19, SEC24D, KCNQ4, KRTAP12-3, SMTN,
TMEM150A, TTC13, ZFAT, PAOX, ATG4D, RASAL3, CACNA2D3, IRX1, UBE2B, WNT2B, CDKN1A, CHRNG, RBFOX2, FUT1, KRTAP4-5, KPRP, XCL1, LMTK1, GPR174, VGLL1, ACADVL, TNFRSF4, VEGFB, CLCC1, CNOT11,
CST11, ZNF549, PLA2G4C, FLYWCH2, PIAS3, PTTG1IP, FBXO9, SCG2, TSPAN18, SRI, OR1E1, ARL6IP6, HBS1L, NME4, SAMD5, MYO5C, VMAC, ATP13A1, KRTAP5-9, TMEM35B, PCDHGA8, ROBO4, TMIGD1, ZSCAN9, JAZF1,
NR6A1, FAM153A, PPARGC1B, OSBPL2, NKX6-1, ZNF543, PUS1, SHISA2, PTPRE, CNN3, ZDHHC3, ATG12, KDSR, TTC9, TNFAIP1, PPBP, GPR21, RRH, SIL1, TAS2R3, THAP3, ITGA10, CIMIP2A, SLTM, NSMAF,
CTSF, RFPL1, ASB12, SAFB, ELAVL2, STRN3, FLOT1, OR2A25, PAGE1, MIDEAS, OR52E4, GAS2L2, C6orf89, PMEL, GLG1, CD3D, HYCC1, GPRC5D, ZNF213, SGIP1, SSTR5, PFKFB2, OR4A16, VRK2, C17orf78,
TLL1, ARPP21, ANKRD1, IL6, CFAP45, POU6F2, GPX5, GPR176, HNRNPF, ZNF469, PCDHB13, RGS7BP, STARD5, PGF, TPTE2, H2AC21, USP34, AMER2, PRR14L, ENHO, RCOR3, SULT1C3, DEDD, SLC35A1, TSPAN9,
GTSE1, PLXNC1, MACROH2A1, ENSA, KLC1, DMKN, PRB2, LYSMD2, NCSTN, HAS1, RGS21, ANXA9, SLC5A12, GUCY2F, GABBR1, DIP2B, ACAN, VOPP1, ATXN7L2, FBLIM1, GNLY, CCDC9B, NET1, SIX1, SHLD1,
BBS7, TLCD1, ZNF394, MORF4L2, FAM131C, TBX18, FOXL2NB, FBXW8, FCGR2A, MS4A6A, ZFYVE26, CBLL2, GDF5, ERRFI1, FGFBP3, EIF2AK3, MAGEA4, AVPR1A, PMP22, ARHGEF35, FAM194C, CRH, CNOT2, GID8, KCNT1,
TIGD3, CKAP2, CEP164, CBX7, PLAC1, GPR35, PPP3R1, LHX2, DLEC1, CDC20B, UCMA, AGO3, UBE2D4, YBX2, ARL11, PPP2R2B, NOTCH4, HORMAD1, KLHL21, NEK8, PWWP3A, KCNJ5, SNAI3, PLXNA2, KLHL9,
KIAA1191, SPATA7, OR1N2, UFSP1, ZMYM6, TRIM50, OPRM1, TMEM138, ACE2, NPS, ZNF19, C16orf86, TMEM163, CDX4, B3GNT8, KRT74, KRTAP13-2, OR52K1, FCSK, FOXN1, THEMIS, STAT6, HIBCH, KRT10, CALM1,
CRLF3, CHRNA2, ZNF621, TBL1XR1, PTGR2, KIAA0930, H2BW1, CSMD2, FCN3, SORT1, SMDT1, RCC2, HSPB2, SPNS3, TM7SF3, KIAA0408, LUC7L, CLCA4, RGR, AGFG2, DRD4, C19orf67, C11orf21, ATP2B1, GABRB3,
POLR2M, SLC25A33, GPR137, EIF3K, NRL, CYP1B1, ALOX12, TENT5C, DRAM1
